Gene set: Proteins Involved in Hypothyroidism
Species: Homo sapiens
Database: Enrichr library Elsevier Pathway Collection
Set type: genes taking part in a curated pathway
Resource: http://www.transgene.ru/disease-pathways/

Genes (63):
- IFNA2 (interferon alpha 2)
- TRH (thyrotropin releasing hormone)
- IFNG (interferon gamma)
- PSMB9 (proteasome 20S subunit beta 9)
- APOB (apolipoprotein B)
- FAS (Fas cell surface death receptor)
- IYD (iodotyrosine deiodinase)
- APOA4 (apolipoprotein A4)
- NCOR2 (nuclear receptor corepressor 2)
- NMB (neuromedin B)
- TSHB (thyroid stimulating hormone subunit beta)
- NCOR1 (nuclear receptor corepressor 1)
- CST3 (cystatin C)
- ATP2A2 (ATPase sarcoplasmic/endoplasmic reticulum Ca2+ transporting 2)
- IGF1 (insulin like growth factor 1)
- STAT1 (signal transducer and activator of transcription 1)
- SLC16A2 (solute carrier family 16 member 2)
- SHH (sonic hedgehog signaling molecule)
- AGRP (agouti related neuropeptide)
- TNF (tumor necrosis factor)
- CYP7A1 (cytochrome P450 family 7 subfamily A member 1)
- IL2 (interleukin 2)
- GHRL (ghrelin and obestatin prepropeptide)
- NTRK1 (neurotrophic receptor tyrosine kinase 1)
- GH1 (growth hormone 1)
- LRPAP1 (LDL receptor related protein associated protein 1)
- SLC5A5 (solute carrier family 5 member 5)
- NOS1 (nitric oxide synthase 1)
- RUNX2 (RUNX family transcription factor 2)
- INS (insulin)
- ODC1 (ornithine decarboxylase 1)
- PRL (prolactin)
- FASLG (Fas ligand)
- DUOX2 (dual oxidase 2)
- LDLR (low density lipoprotein receptor)
- TPO (thyroid peroxidase)
- PLN (phospholamban)
- NRGN (neurogranin)
- NKX2-1 (NK2 homeobox 1)
- NPPA (natriuretic peptide A)
- APOA1 (apolipoprotein A1)
- TSHR (thyroid stimulating hormone receptor)
- LEP (leptin)
- TPM2 (tropomyosin 2)
- THRB (thyroid hormone receptor beta)
- DIO3 (iodothyronine deiodinase 3)
- TTR (transthyretin)
- TG (thyroglobulin)
- PAM (peptidylglycine alpha-amidating monooxygenase)
- SSTR3 (somatostatin receptor 3)
- TRHR (thyrotropin releasing hormone receptor)
- POU1F1 (POU class 1 homeobox 1)
- IL1B (interleukin 1 beta)
- CD4 (CD4 molecule)
- NPY (neuropeptide Y)
- ELN (elastin)
- VIP (vasoactive intestinal peptide)
- GLIS3 (GLIS family zinc finger 3)
- DIO2 (iodothyronine deiodinase 2)
- THRA (thyroid hormone receptor alpha)
- PAX8 (paired box 8)
- GCGR (glucagon receptor)
- AVP (arginine vasopressin)
